Organism: Drosophila melanogaster
Source: FlyEnrichr library GO Biological Process 2018
Set type: genes annotated to a Gene Ontology biological process

Genes (41):
SERCA CG1840 brv3 SelG trpl CG1090 CG45063 RyR dpr3 GluRIIE GluRIIC Stim stj brv2 nompC GluRIID trp pain Prestin Psn Ca-beta Nckx30C TrpA1 CG45062 SPoCk
Trpgamma brv1 GluRIIB pyx GluRIIA CG12061 Trpml cac zyd fwe CG17167 wtrw Ca-alpha1T Orai Ca-alpha1D iav

Gene set: calcium ion transport (GO:0006816)
